Phenotype: oxidative stress resistance: decreased (hydrogen peroxide) (part 2 of 3)
Species: Saccharomyces cerevisiae S288C
Database: Saccharomyces Genome Database phenotype annotations
Parent terms: is a oxidative stress resistance: decreased

Genes whose perturbation gives this phenotype, continued:
- GND1: null, systematic mutation set, decreased growth in 2 mM H2O2 PMID:15641941; null, classical genetics PMID:16914749; null, homozygous diploid, systematic mutation set, decreased viability in high concentrations of H2O2 after exposure to low concentrations PMID:18206664
- VMA13: null, systematic mutation set, decreased growth in 2 mM H2O2 PMID:15641941; null, homozygous diploid PMID:16989656
- YOR364W: null, homozygous diploid, competitive growth PMID:16738548
- PTC2: null, homozygous diploid, competitive growth PMID:16738548
- BPH1: null, homozygous diploid, competitive growth PMID:16738548
- PEP1 (type I sorting receptor): null, homozygous diploid, competitive growth PMID:16738548
- GAL11: null, homozygous diploid, systematic mutation set, decreased viability in high concentrations of H2O2 after exposure to low concentrations PMID:18206664
- POF1: null, classical genetics PMID:22204397
- NRS1: null, homozygous diploid, competitive growth PMID:16738548
- RAD18: null, homozygous diploid, systematic mutation set, 1 hour treatment PMID:12077312; null, homozygous diploid, competitive growth PMID:16738548
- NAS6: null, systematic mutation set PMID:11816028
- NSE3: null, heterozygous diploid, systematic mutation set PMID:24410772
- YBL083C: null, homozygous diploid, competitive growth PMID:16738548
- ATP12: null, homozygous diploid, competitive growth PMID:16738548
- HIR3: null, classical genetics, significant decrease in colony formation in the null mutant of genes with UUC-enriched transcripts,  PMID:32053677
- SHH3 (protein SHH3): null, homozygous diploid, competitive growth PMID:16738548
- TSA2: null, heterozygous diploid, systematic mutation set PMID:24410772; null, classical genetics, severe growth impairment; significantly rescued in the ecm19-Δ tsa2-Δ double mutant PMID:41269904
- COX14: null, homozygous diploid, competitive growth PMID:16738548
- ORA1: null, homozygous diploid, competitive growth PMID:16738548
- RGS2: null, classical genetics PMID:21255223
- ARP1: null, homozygous diploid, competitive growth PMID:16738548
- GET3: null, classical genetics, elevated temperature (37°C) PMID:35839781; reduction of function, classical genetics, elevated temperature (37°C) PMID:35839781
- USO1: null, heterozygous diploid, systematic mutation set PMID:24410772
- MRS3: null, homozygous diploid, competitive growth PMID:16738548
- TPO4: null, homozygous diploid, competitive growth PMID:16738548
- PLC1: null, classical genetics PMID:10207058
- VMA2: null, systematic mutation set, decreased growth in 2 mM H2O2 PMID:15641941; null, homozygous diploid PMID:16989656; null, systematic mutation set PMID:26994074; 1 more
- GSH1: null, classical genetics PMID:7615092; null, homozygous diploid, competitive growth PMID:16738548
- EMP47: null, homozygous diploid, competitive growth PMID:16738548
- RAV1: null, homozygous diploid, competitive growth PMID:16738548
- RTT10 (tRNA (34-2'-O)-methyltransferase regulator RTT10): null, homozygous diploid, competitive growth PMID:16738548
- GTF1: null, homozygous diploid, competitive growth PMID:16738548
- VPS13: null, homozygous diploid, competitive growth PMID:16738548
- YBL036C: null, homozygous diploid, competitive growth PMID:16738548
- UME1: null, homozygous diploid, competitive growth PMID:16738548
- SCP1: null, homozygous diploid, competitive growth PMID:16738548
- LAS21: null, systematic mutation set PMID:11816028
- IDP1: null, homozygous diploid, systematic mutation set, decreased viability in high concentrations of H2O2 after exposure to low concentrations PMID:18206664
- AIM22: null, systematic mutation set PMID:11816028
- RCF2: null, systematic mutation set PMID:11816028
- YHR078W: null, homozygous diploid, competitive growth PMID:16738548
- SWP82: null, homozygous diploid, competitive growth PMID:16738548
- GMC1: null, homozygous diploid, competitive growth PMID:16738548
- KGD1: null, homozygous diploid, competitive growth PMID:16738548
- RLP24: null, heterozygous diploid, systematic mutation set PMID:24410772
- PTH2: null, homozygous diploid, competitive growth PMID:16738548
- YBR287W (uncharacterized protein): null, homozygous diploid, competitive growth PMID:16738548
- GRR1: null, systematic mutation set, decreased growth in 2 mM H2O2 PMID:15641941; null, homozygous diploid PMID:16989656
- SNF2: null, homozygous diploid, competitive growth PMID:16738548
- VMA10: null, systematic mutation set, decreased growth in 2 mM H2O2 PMID:15641941
- SNO4: null, classical genetics PMID:24706893
- VMA22: null, systematic mutation set, decreased growth in 2 mM H2O2 PMID:15641941
- SEC59: null, heterozygous diploid, systematic mutation set PMID:24410772
- CNM67: null, systematic mutation set PMID:11816028
- RPL39: null, homozygous diploid PMID:16989656
- SET5: null, homozygous diploid, competitive growth PMID:16738548
- SPT8: null, homozygous diploid, competitive growth PMID:16738548
- RGD3: null, homozygous diploid, competitive growth PMID:16738548
- RSP5: conditional, classical genetics, permissive temperature (30°C), increased sensitivity to toxic amino acid analogue, o-fluoro-DL-phenylalanine PMID:14500784
- NCE103: null, classical genetics PMID:10407265
- MRPL51 (mitochondrial 54S ribosomal protein mL43 MRPL51): null, classical genetics PMID:31374566
- HST3: null, classical genetics, In presence of flavonoid-enriched cocoa powder PMID:21288028
- YGR226C: null, systematic mutation set PMID:11816028
- CBP3: null, homozygous diploid, competitive growth PMID:16738548
- HIS5: null, homozygous diploid, competitive growth PMID:16738548
- BMT2: null, homozygous diploid, competitive growth PMID:16738548
- LAT1: null, homozygous diploid, competitive growth PMID:16738548
- SLT2: null, classical genetics PMID:15385622
- RAD55 (putative DNA-dependent ATPase RAD55): null, homozygous diploid, systematic mutation set, 1 hour treatment PMID:12077312
- KGD2: null, homozygous diploid, competitive growth PMID:16738548
- INO80: null, classical genetics PMID:39853180
- PFK26: null, homozygous diploid, competitive growth PMID:16738548
- SOD2: null, classical genetics PMID:20955007; null, heterozygous diploid, systematic mutation set PMID:24410772; null, classical genetics, decreased oxidative stress resistance of the aging null mutant treated with hydrogen peroxide is enh PMID:38574907
- COQ9 (ubiquinone biosynthesis protein COQ9): null, homozygous diploid, competitive growth PMID:16738548
- YND1: null, homozygous diploid, competitive growth PMID:16738548
- SRX1: null, classical genetics, increased sensitivity in the presence of antimycin A PMID:16441666
- ISC1: null, classical genetics PMID:21707788
- YMR031W-A: null, homozygous diploid, competitive growth PMID:16738548
- ZAP1 (Zap1p): null, systematic mutation set PMID:11816028
- APL3: null, homozygous diploid, competitive growth PMID:16738548
- DOA4 (ubiquitin-specific protease DOA4): null, classical genetics PMID:21665945; null, classical genetics, decreased rate of growth on oleic acid, under conditions of oxidative stress PMID:21665945
- TRM44 (tRNA (uracil) methyltransferase): null, classical genetics, significant decrease in colony formation after acute exposure to hydrogen peroxide induced oxidative PMID:32053677; null, classical genetics, increased sensitivity to chronic hydrogen peroxide induced oxidative stress PMID:32053677
- HYR1: null, classical genetics PMID:17720812; reduction of function, classical genetics PMID:17720812; null, homozygous diploid, systematic mutation set, decreased viability in high concentrations of H2O2 after exposure to low concentrations PMID:18206664; 2 more
- YUH1 (ubiquitin-specific protease YUH1): null, homozygous diploid, competitive growth PMID:16738548
- UBP13: null, homozygous diploid, competitive growth PMID:16738548
- BSC5: null, homozygous diploid, competitive growth PMID:16738548
- SUA7: null, heterozygous diploid, systematic mutation set PMID:24410772
- COX7: null, homozygous diploid, competitive growth PMID:16738548
- RVS161 (amphiphysin-like protein RVS161): null, homozygous diploid, competitive growth PMID:16738548
- MAL11: null, homozygous diploid, competitive growth PMID:16738548
- TPS2: null, systematic mutation set PMID:19638689
- AIM20: null, homozygous diploid, competitive growth PMID:16738548
- MNP1: null, heterozygous diploid, systematic mutation set PMID:24410772
- MRPL33: null, homozygous diploid, competitive growth PMID:16738548
- VRP1: null, systematic mutation set PMID:19638689
- RTC1: null, systematic mutation set PMID:11816028
- YIL089W: null, homozygous diploid, competitive growth PMID:16738548
- POC4: null, homozygous diploid, competitive growth PMID:16738548
- SDL1: null, homozygous diploid, competitive growth PMID:16738548
- TDA8: null, homozygous diploid, competitive growth PMID:16738548
- NIC96: null, heterozygous diploid, systematic mutation set PMID:24410772
- YKL069W: null, classical genetics PMID:19049972
- YOR200W: null, homozygous diploid, competitive growth PMID:16738548
- NPL6: null, homozygous diploid, systematic mutation set, 1 hour treatment PMID:12077312
- SIR2: null, classical genetics PMID:23874301; null, classical genetics, YPD | post-diauxic, reduction in growth in the presence of oxidative stress induced by H2O2 in post-diauxic phase cells  PMID:38029141
- TDA11: null, homozygous diploid, competitive growth PMID:16738548
- MNN5 (alpha-1,2-mannosyltransferase MNN5): null, homozygous diploid, competitive growth PMID:16738548
- PEP4: null, homozygous diploid, competitive growth PMID:16738548
- FIG4: null, homozygous diploid, competitive growth PMID:16738548
- YBR027C: null, homozygous diploid, competitive growth PMID:16738548
- PAU24: null, homozygous diploid, competitive growth PMID:16738548
- WSC4: null, homozygous diploid, competitive growth PMID:16738548
- ECM13: null, homozygous diploid, competitive growth PMID:16738548
- ARH1 (NADPH-adrenodoxin reductase): null, heterozygous diploid, systematic mutation set PMID:24410772
- MRP2: null, homozygous diploid, competitive growth PMID:16738548
- FTH1: null, systematic mutation set PMID:11816028
- MRPL25: null, homozygous diploid, competitive growth PMID:16738548
- HRB1: null, classical genetics, increased sensitivity to hydrogen peroxide in an H2O2 agar diffusion test PMID:37776379
- SPC29: null, heterozygous diploid, systematic mutation set PMID:24410772
- VTH1: null, homozygous diploid, competitive growth PMID:16738548
- YOR331C: null, homozygous diploid PMID:16989656; null, systematic mutation set PMID:19638689
- ALO1: null, homozygous diploid PMID:10094636
- RDL2: null, classical genetics PMID:34748908
- AFG1: null, homozygous diploid, competitive growth PMID:16738548; null, classical genetics PMID:30301782
- CDA2: null, classical genetics, significant reduction in cell growth relative to wt in the presence of H2O2 using spot test analysis PMID:39102301
- YNL184C: null, homozygous diploid, competitive growth PMID:16738548
- YBR220C: null, homozygous diploid, competitive growth PMID:16738548
- DEG1: null, homozygous diploid, competitive growth PMID:16738548; null, homozygous diploid PMID:16989656
- MSN4 (stress-responsive transcriptional activator MSN4): null, heterozygous diploid, systematic mutation set PMID:24410772
- SUB1: null, homozygous diploid, competitive growth PMID:16738548
- MDM20: null, homozygous diploid, competitive growth PMID:16738548
- YCL007C: null, systematic mutation set, fails to grow in 2 mM H2O2 PMID:15641941; null, homozygous diploid PMID:16989656
- RPL35A: null, homozygous diploid PMID:16989656
- SCO1: null, homozygous diploid, competitive growth PMID:16738548; null, classical genetics PMID:17430883
- VPS27: null, systematic mutation set PMID:19638689
- ELO2: null, homozygous diploid, competitive growth PMID:16738548
- ADE16: null, homozygous diploid, competitive growth PMID:16738548
- SCS22: null, homozygous diploid, competitive growth PMID:16738548
- VMS1: null, classical genetics PMID:21070972
- PET8: null, homozygous diploid, systematic mutation set, decreased viability in high concentrations of H2O2 after exposure to low concentrations PMID:18206664
- COX5B: null, homozygous diploid, competitive growth PMID:16738548
- LTO1: conditional, classical genetics, semi-permissive temperature (32°C), mutant is also sensitive to 0.2 mM cumene hydroperoxide, but not to diamide PMID:23318452
- PHO86: null, systematic mutation set, decreased growth in 2 mM H2O2 PMID:15641941
- YIM2: null, homozygous diploid, competitive growth PMID:16738548
- RPL33A: null, heterozygous diploid, systematic mutation set PMID:24410772
- RAD54: null, homozygous diploid, systematic mutation set, 1 hour treatment PMID:12077312
- SHP1: null, homozygous diploid PMID:16989656
- VMA1: null, systematic mutation set, decreased growth in 2 mM H2O2 PMID:15641941; null, homozygous diploid PMID:16989656
- TAF12: null, heterozygous diploid, systematic mutation set PMID:24410772
- UBI4: null, homozygous diploid, competitive growth PMID:16738548
- YLR046C: null, homozygous diploid, competitive growth PMID:16738548
- TKL1: null, homozygous diploid, systematic mutation set, decreased viability in high concentrations of H2O2 after exposure to low concentrations PMID:18206664
- DOG1: null, homozygous diploid, competitive growth PMID:16738548
- HEK2: null, homozygous diploid, competitive growth PMID:16738548
- RPS13: null, heterozygous diploid, systematic mutation set PMID:24410772
- AIM17: null, homozygous diploid, competitive growth PMID:16738548
- MTC1: null, homozygous diploid, competitive growth PMID:16738548
- SIT4: null, systematic mutation set PMID:19638689
- SRB5: null, classical genetics PMID:24005039
- SRB2 (Srb2p): null, classical genetics PMID:24005039
- APN2: null, homozygous diploid, competitive growth PMID:16738548; null, classical genetics PMID:33108581
- YPK9: null, classical genetics PMID:34524607
- QCR9: null, homozygous diploid, competitive growth PMID:16738548; null, classical genetics, More sensitive to hydrogen peroxide after 60 min; neem leaf extract prevents sensitivity PMID:38794743
- RPI1: null, homozygous diploid, competitive growth PMID:16738548
- MXR2: null, classical genetics PMID:19049972
- GLK1: null, homozygous diploid, competitive growth PMID:16738548
- YBL055C (3'-5'-exodeoxyribonuclease): overexpression, classical genetics PMID:15657035; null, homozygous diploid, competitive growth PMID:16738548
- CYR1: null, heterozygous diploid, systematic mutation set PMID:24410772
- YBL029W: null, homozygous diploid, competitive growth PMID:16738548
- EMW1: null, heterozygous diploid, systematic mutation set PMID:24410772
- ACH1: null, homozygous diploid, competitive growth PMID:16738548
- IWR1: null, systematic mutation set PMID:11816028
- YBL062W: null, homozygous diploid, competitive growth PMID:16738548
- MET4: null, heterozygous diploid, systematic mutation set PMID:24410772
- HXT4: null, homozygous diploid, competitive growth PMID:16738548
- GRX3: null, heterozygous diploid, systematic mutation set PMID:24410772
- MAK16 (ribosome biosynthesis protein MAK16): reduction of function, classical genetics, significant decrease in growth, indicating increased sensitivity to redox stress PMID:41231949
- ANS1: null, homozygous diploid, competitive growth PMID:16738548
- SNT1: null, homozygous diploid, competitive growth PMID:16738548
- PDC1: null, homozygous diploid, competitive growth PMID:16738548
- RFM1: null, systematic mutation set PMID:11816028
- CBP2: null, homozygous diploid, competitive growth PMID:16738548
- RPA43: null, heterozygous diploid, systematic mutation set PMID:24410772
- MET10: null, homozygous diploid, competitive growth PMID:16738548
- IDP2: null, homozygous diploid, systematic mutation set, decreased viability in high concentrations of H2O2 after exposure to low concentrations PMID:18206664
- HOS4: null, homozygous diploid, competitive growth PMID:16738548
- UGP1: repressible, classical genetics, decreased viability partially reversed by trehalose supplemented media PMID:26498530
- CBS2: null, homozygous diploid, competitive growth PMID:16738548
- SRP102: null, heterozygous diploid, systematic mutation set PMID:24410772
- BCS1: null, homozygous diploid, competitive growth PMID:16738548; null, classical genetics, significant reduction in cell growth relative to wt in the presence of H2O2 using spot test analysis PMID:39102301
- SEC4: null, heterozygous diploid, systematic mutation set PMID:24410772
- SNF1: null, classical genetics PMID:25869125
- FUS3: null, classical genetics PMID:15385622
- TEC1 (Tec1p): null, homozygous diploid, competitive growth PMID:16738548
- ARL1: null, classical genetics, elevated temperature (37°C) PMID:27462928
- TSA1: null, classical genetics PMID:10681558; null, classical genetics PMID:16862604; null, classical genetics PMID:24022485; 1 more
- SAM2 (methionine adenosyltransferase SAM2): null, homozygous diploid, competitive growth PMID:16738548
- NPT1: null, classical genetics PMID:17110466
- RPO26: null, heterozygous diploid, systematic mutation set PMID:24410772
- ENT2: null, homozygous diploid, competitive growth PMID:16738548
- ILV6: null, classical genetics PMID:20955007
- CTT1: null, homozygous diploid, competitive growth PMID:16738548; null, classical genetics PMID:17387467; null, heterozygous diploid, systematic mutation set PMID:24410772; 1 more
- VPS33: null, systematic mutation set, fails to grow in 2 mM H2O2 PMID:15641941
- YJL067W: null, homozygous diploid, competitive growth PMID:16738548
- SLM1: null, homozygous diploid, competitive growth PMID:16738548
- YLR202C: null, homozygous diploid, competitive growth PMID:16738548
- AEP1: null, homozygous diploid, competitive growth PMID:16738548
- PPZ1: null, homozygous diploid, competitive growth PMID:16738548
- RSM22: null, homozygous diploid, competitive growth PMID:16738548
- FRE8: null, homozygous diploid, competitive growth PMID:16738548
- YDR230W: null, homozygous diploid, competitive growth PMID:16738548
- YFL012W: null, homozygous diploid, competitive growth PMID:16738548
- CRT10: null, classical genetics, significant decrease in colony formation in the null mutant of genes with UUC-enriched transcripts,  PMID:32053677
- SMU2: null, homozygous diploid, competitive growth PMID:16738548
- YBP1: null, homozygous diploid, competitive growth PMID:16738548; null, homozygous diploid, systematic mutation set, decreased viability in high concentrations of H2O2 after exposure to low concentrations PMID:18206664; null, systematic mutation set PMID:11816028
- YEL1: null, homozygous diploid, competitive growth PMID:16738548
- PHO2: null, homozygous diploid PMID:16989656
- VHR2: null, classical genetics, YNB PMID:30366994
- MAK10: null, homozygous diploid, competitive growth PMID:16738548
- TRM1: null, homozygous diploid, competitive growth PMID:16738548
- FUR1: null, heterozygous diploid, systematic mutation set PMID:24410772
- SKN7: null, homozygous diploid, competitive growth PMID:16738548; null, classical genetics PMID:16862604; null, homozygous diploid, systematic mutation set, decreased viability in high concentrations of H2O2 after exposure to low concentrations PMID:18206664; 3 more
- CRG1: null, homozygous diploid, competitive growth PMID:16738548
- SCC2: conditional, classical genetics, semi-permissive temperature (30°C), highly sensitive to H2O2 induced oxidative stress PMID:34897432
- OGG1: null, classical genetics PMID:33108581
- JNM1: null, homozygous diploid, competitive growth PMID:16738548
- MSS51: null, homozygous diploid, competitive growth PMID:16738548
- MRPS12: null, homozygous diploid, competitive growth PMID:16738548
- ICT1: null, classical genetics, oxidative stress sensitive; suppressed by addition of 1M sorbitol PMID:35094287
- CAD1: null, classical genetics PMID:7565103
- CTR1: null, systematic mutation set, decreased growth in 2 mM H2O2 PMID:15641941; null, homozygous diploid, competitive growth PMID:16738548
- TAF10: null, systematic mutation set PMID:24633583
- YOR268C: null, homozygous diploid, competitive growth PMID:16738548
- HMX1: null, classical genetics, resistance to diamide and menadione is also decreased PMID:21081499
- REV3: null, homozygous diploid, competitive growth PMID:16738548
- YJR124C: null, homozygous diploid, competitive growth PMID:16738548
- ARG7 (glutamate N-acetyltransferase): null, classical genetics PMID:20955007
- SOL3: null, homozygous diploid, competitive growth PMID:16738548
- ELA1: null, homozygous diploid, competitive growth PMID:16738548
- PET112: null, homozygous diploid, competitive growth PMID:16738548
- YJL215C: null, homozygous diploid, competitive growth PMID:16738548
- SKT5: null, homozygous diploid, competitive growth PMID:16738548
- RCF1: null, classical genetics PMID:22405070
- CDC48: reduction of function, classical genetics PMID:16234241
- TCP1: null, heterozygous diploid, systematic mutation set PMID:24410772
- EUG1: null, homozygous diploid, competitive growth PMID:16738548
- ASI2: null, systematic mutation set PMID:11816028
- CWH43: null, homozygous diploid, competitive growth PMID:16738548
- SDH5: null, classical genetics PMID:19628817
- EDE1: null, homozygous diploid, competitive growth PMID:16738548
- MRPL32: null, homozygous diploid PMID:16989656
- UBA2: null, heterozygous diploid, systematic mutation set PMID:24410772
- SCD6: overexpression, classical genetics, overexpression renders cells more sensitive to oxidative stress, assayed using a colony-forming unit PMID:41517915
- NMD2: null, homozygous diploid, competitive growth PMID:16738548
- FES1: null, classical genetics PMID:31242183; reduction of function, classical genetics PMID:31242183
- PPA2: null, homozygous diploid, competitive growth PMID:16738548
- RCY1: null, systematic mutation set PMID:11816028
- WHI2: null, homozygous diploid, competitive growth PMID:16738548
- RPB2: null, heterozygous diploid, systematic mutation set PMID:24410772
- ERG4: null, homozygous diploid, competitive growth PMID:16738548
- RAD9: null, homozygous diploid, systematic mutation set, 1 hour treatment PMID:12077312
- YFL063W: null, homozygous diploid, competitive growth PMID:16738548
- FRA1: null, homozygous diploid, competitive growth PMID:16738548
- HTD2 (hydroxyacyl-thioester dehydratase HTD2): null, homozygous diploid, competitive growth PMID:16738548
- ERG3: null, classical genetics PMID:14645222
- LYP1: null, homozygous diploid, competitive growth PMID:16738548
- SEC20: null, heterozygous diploid, systematic mutation set PMID:24410772
- SPT20: null, homozygous diploid PMID:16989656
- LIP2 (lipoyl(octanoyl) transferase LIP2): null, homozygous diploid, competitive growth PMID:16738548
- YDL204W-A (uncharacterized protein): null, classical genetics PMID:37164009
- ERS1: null, homozygous diploid, competitive growth PMID:16738548
- CBP4: null, homozygous diploid, competitive growth PMID:16738548
- BRE5: null, homozygous diploid, competitive growth PMID:16738548
- QRI5 (mitochondrial 37S ribosomal protein mS38 QRI5): null, homozygous diploid, competitive growth PMID:16738548
- PRK1: null, homozygous diploid, competitive growth PMID:16738548
